# PMC4767593-NIHMS750468-supplement-6.xlsx-MYB TF Putative targets-Gene MYB

Organism: Homo sapiens
Source: Enrichr library Rummagene transcription factors
Set type: gene sets mined from supplementary tables of open-access papers
Resource: https://rummagene.com/

Genes (436):
ABLIM2, ACVR1, ACVR1B, AKIRIN2, ANKRD49, APP, ARHGEF2, ARID1A, ARID3A, ARNT2, ASPH, ASXL1, ATF1, ATF6, ATF7IP, ATMIN, ATXN1, ATXN7, BAMBI, BAZ1B, BCL10, BCL11A, BCL11B, BCL9, BCL9L,
BCLAF1, BLM, BMAL1, BMP15, BMP6, BMP7, BRCA1, BRCA2, BRD4, BRPF1, BTRC, CALCOCO1, CAND1, CAPN3, CAPRIN2, CBFA2T2, CCN1, CCNC, CCNE1, CCNH, CCNT1, CCPG1, CD40, CDC73, CDH1,
CDH13, CDK5RAP2, CDK5RAP3, CDK7, CDKN1C, CEBPA, CEP290, CHEK2, CHUK, CIITA, CITED2, CITED4, CKAP2, COL1A1, COPS5, CREB1, CREB3L2, CREB3L4, CREB5, CREBL2, CRLF3, CRTC1, CTNNB1, CXXC1, DAB2,
DAB2IP, DCAF6, DDIT3, DDX17, DDX41, DDX5, DHX33, DLL1, DLX2, DLX5, DNM2, DRD2, DVL2, E2F3, E2F8, EBF1, EBF2, EBF3, EGFR, EGR1, EHF, EIF2AK3, ELF1, ELF2, ELF3,
EN1, EPAS1, EPC1, ESRRA, ETS1, ETS2, ETV1, ETV5, F2RL1, FADD, FAM170A, FGF2, FGFR2, FHL2, FOS, FOXC1, FOXJ2, FOXJ3, FOXK1, FOXO3, FZD1, FZD4, FZD7, FZD8, GABPA,
GABPB1, GABPB2, GATA3, GLI3, GLIS1, GPBP1, GPBP1L1, GREM1, GRHL3, GSK3B, GTF2H1, HAS3, HDAC4, HDAC5, HES1, HEXB, HEY1, HGF, HIPK2, HMBOX1, HMGA1, HMGA2, HMGB1, HMGB2, HMGN3,
HMGN5, HNF1A, HNRNPD, HNRNPK, HRAS, ID2, ID4, IFT74, IGF1, IKBKB, IKZF2, ILF2, ILF3, ING2, INO80, INSIG1, INSIG2, IRF6, ITGA6, ITGA8, ITGB1BP1, JAG1, JUN, KAT5, KDM1A,
KDM3A, KDM5A, KDM6B, KLF12, KLF2, KLF4, KLF5, KLF6, KLF7, KPNA6, LEF1, LGR4, LMNA, LMO2, LPIN2, LRP5, LRP6, LUM, LYL1, MAFB, MAML1, MAML2, MAML3, MAP2K3, MAPK1,
MAPK14, MAPK9, MAPRE3, MAVS, MAZ, MCF2L, MED1, MED16, MED21, MED25, MED30, MED4, MEF2A, MEF2C, MEF2D, MET, MITF, MMS19, MORF4L2, MRTFA, MRTFB, MTF2, MYB, MYBL1, MYCN,
MYO6, MYSM1, NAA15, NAA16, NACA, NANOG, NANOGP1, NANOGP8, NCK2, NCOA1, NCOA2, NEUROG1, NFAT5, NFATC1, NFATC4, NFE2L2, NFIA, NFIB, NFIX, NFKB1, NFKBIA, NFYA, NFYB, NFYC, NIF3L1,
NKX2-3, NOBOX, NOL11, NOTCH1, NPAS2, NPAS3, NPNT, NR1D2, NR2C2, NR2F1, NR2F2, NR4A2, NUFIP1, NUP62, OSR1, OVOL2, PAF1, PARP1, PATZ1, PAX1, PAX3, PAX8, PAX9, PBX4, PCBD1,
PCBD2, PCID2, PDGFB, PHF5A, PHIP, PICALM, PIK3R1, PIM2, PKNOX1, PLAGL1, PPARD, PPARG, PPARGC1A, PPM1A, PPP1R12A, PPP3CA, PPP3CB, PRKD2, PROX1, PSIP1, PSMC5, PSRC1, PTGES2, RARA, RARB,
RB1, RBL1, RBM14, RBM14-RBM4, RBM15, REST, RET, RGMB, RHOG, RIGI, RIPK2, RNF10, RNF111, RNF14, RNF4, RNF6, ROR2, RPS27A, RPS6KA1, RPS6KA5, RREB1, RSF1, RTRAF, RUNX1, RXRA,
SAFB, SERPINF2, SERTAD1, SERTAD3, SETD3, SIRT1, SIX1, SKI, SKIC8, SLC11A1, SMAD1, SMAD3, SMAD4, SMAD5, SMAD7, SMARCA2, SMARCA4, SMARCB1, SMARCC1, SNW1, SOX11, SOX12, SOX4, SOX5, SOX6,
SOX8, SOX9, SP3, SPEN, SRA1, SREBF1, SREBF2, SRF, SS18, SS18L1, SSBP3, STAT1, STAT3, STAT4, STAT5A, SUPT3H, SUPT4H1, TADA3, TAF15, TAF4, TAF7, TAF8, TAF9, TBL1X, TBL1XR1,
TBL1Y, TBP, TBX1, TBX19, TBX3, TBX5, TBXT, TCEA1, TCF12, TCF4, TCF7L1, TCF7L2, TEAD3, TET1, TET3, TFAM, TFAP2A, TFAP2C, TFB2M, TFDP1, TFDP2, TFDP3, TGFB1, THRAP3, THRB,
TLR2, TLX1, TMX1, TNFRSF1A, TOPORS, TP53BP1, TP63, TP73, TRIM24, TRIM28, TRIP4, UBA52, UBB, UBC, UBE3A, USP16, USP22, VEGFA, VGLL2, WNT5A, WT1, WWTR1, YAP1, YWHAH, ZBTB17,
ZBTB38, ZFP90, ZMIZ2, ZNF148, ZNF281, ZNF326, ZNF398, ZNF423, ZNF462, ZNF750, ZSCAN21

Study: PMC4767593
